Organism: Caenorhabditis elegans
Source: WormBase phenotype annotations

Genes whose perturbation gives this phenotype (11):
- mihp-1 (MIP-1-5): (allele) WBPaper00056242
- pdk-1 (3-phosphoinositide-dependent protein kinase 1): (allele) WBPaper00028460
- avr-15 (Ig-like domain-containing protein;Neurotransmitter-gated ion-channel transmembrane domain-containing protein): (allele) WBPaper00032335
- daf-2 (Insulin-like receptor subunit beta;Protein kinase domain-containing protein;receptor protein-tyrosine kinase): (allele) WBPaper00028460
- ins-1 (Insulin-like peptide INSL5): (allele) WBPaper00028460
- age-1 (Phosphatidylinositol 3-kinase age-1): (allele) WBPaper00028460
- cat-2 (Biopterin-dependent aromatic amino acid hydroxylase family profile domain-containing protein;Tyrosine 3-monooxygenase): (allele) WBPaper00032335
- scc-2 (Nipped-B-like protein scc-2): (allele) WBPaper00032335
- avr-14 (Ig-like domain-containing protein;Neurotransmitter-gated ion-channel ligand-binding domain-containing protein): (allele) WBPaper00032335
- akt-1 (Serine/threonine-protein kinase akt-1): (allele) WBPaper00028460
- sprr-2 (Sex peptide receptor-related protein 2): (allele) WBPaper00056242

Phenotype: enhanced taste aversion defective
The conditioned aversion to a specific chemical compound as a result of that compound being coupled with an unfavorable condition, such as starvation, does not increase to the same extent as observed for control animals.
Identifier: WBPhenotype:0001817
Parent terms: is a organism starvation response variant; is a aqueous adaptation defective
